Organism: Xenopus laevis
Source: Alliance of Genome Resources disease annotations
Evidence codes: IEA electronic annotation

Associated genes (1):
- itm2b.L (integral membrane protein 2B L homeolog): implicated via orthology, IEA based on ITM2B (Hsa)

Disease: ITM2B-related cerebral amyloid angiopathy 2
A cerebral amyloid angiopathy characterized by ataxia, intention tremor, psychosis and dementia that has material basis in an autosomal dominant mutation of the ITM2B gene on chromosome 13q14.2.
Identifier: DOID:0070030
Synonyms: ADAN AMYLOIDOSIS; cerebellar ataxia, cataract, deafness, and dementia or psychosis; familial Danish dementia; FDD; heredopathia ophthalmootoencephalica; HOOE
Parent terms: is a autosomal dominant disease; is a cerebellar ataxia; is a dementia; is a cataract; is a Deafness; is a cerebral amyloid angiopathy
